GO term: centriolar satellite
Species: Drosophila melanogaster
Database: Gene Ontology annotations
Description: A small (70-100 nm) cytoplasmic granule that contains a number of centrosomal proteins; centriolar satellites traffic toward microtubule minus ends and are enriched near the centrosome.
Identifier: GO:0034451
Parent terms: is a cellular anatomical structure; part of centrosome
Aspect: cellular component
Evidence codes: IBA biological aspect of ancestor; IEA electronic annotation

Genes annotated directly (1):
- BBS5 (Bardet-Biedl syndrome 5): located in, IEA

Genes annotated directly: is active in, IBA (5):
- Cep290 (Centrosomal protein 290kDa)
- CG13032 (uncharacterized protein)
- CG17816 (uncharacterized protein)
- dila (dilatory)
- Zmynd10 (Zinc finger MYND-type containing 10)
